# renal/urinary system phenotype

Organism: Mus musculus (genes given as human orthologs)
Source: Harmonizome dataset MPO Gene-Phenotype Associations
Set type: phenotype
Association: gene-phenotype associations from phenotyping studies of knockout mice
Measurement: association by various assays depending on phenotype

Genes (826):
GIPC1, MMP17, UNC93B1, PTK7, GUSB, PKHD1, LGMN, SLC3A1, PCBD1, HGD, COL4A5, KL, PTGS1, NPPA, BMPER, MOCS1, MGP, ILK, BMAL1, IGF2R, DNASE1L2, ANK3, NOS3, NPHS2, SLC13A2,
NF2, HK1, ASIP, RGS4, TRPV5, SLC25A13, MAN2B1, PHEX, GLCE, IGF2, ZFHX3, ESR2, ITGB3, LTBP1, DST, ADORA3, SMAD3, SLC12A7, TLR2, HSPA4L, SLC37A4, ZMPSTE24, FAM20C, IDUA, HIVEP3,
FOXO3, SOCS1, AGTR1, FOXD1, EFS, GRIP1, COL18A1, AVPR2, SUCO, EIF3M, NEK1, AMPD2, LEPR, EPB41, EFEMP1, GDF11, MYH11, ACD, TP53, PXMP2, HTR3A, NPHP3, ITGB4, SIRT1, TNFRSF13B,
FCGR2B, LZTS2, SDC4, DTX1, CORO1A, SLC12A1, PARVA, GCK, AVP, NPNT, AQP2, RPL22, FLCN, CEBPD, CA2, OXGR1, SLC22A8, AR, SLC40A1, OCA2, SALL4, MDM2, SLC5A8, ABCA1, SLC23A1,
OTC, LMNA, PRKAA2, SKP2, CRH, CLU, IRS2, GPR4, EGFR, AGT, ACTN4, LYN, SPTB, CHGA, PTCD2, ABCC6, M6PR, CYP4F12, ITGA3, DEDD, LAMB2, SPTBN1, WNT3A, SLC34A1, GREM1,
BCAT2, CYP27B1, SIK3, C3, SLC26A1, LCMT1, CTH, ANO1, EYA1, CDKN1C, RERE, PTPRC, BSCL2, IFT88, TET2, PODXL, DDR1, LGALS3, FBN1, ERCC1, ATP6V0A4, MAB21L1, AP3B1, FZD4, GAMT,
SLC7A7, B9D1, DLG1, COMT, MEGF8, BMP7, SLC19A3, CNTRL, PEX13, FMN1, SCNN1B, NEDD4L, HOXC10, ROBO1, LHX1, CITED2, TNIP1, NPR3, TLR4, SESTD1, SSBP2, NFAT5, VEGFA, LAT, MARK2,
GATA2, CDH4, APCS, PLCB1, DACT3, GNB1L, CXCR2, FKBP4, SIAE, PPT1, HPD, CBS, PAX2, DIO1, SLC14A1, TGFB2, UBE2E2, IFT140, AGTR2, SLC4A5, CLDN16, BCKDK, TFCP2L1, FAS, HYAL2,
PEPD, MSTN, PGM3, STAT5B, C4A, CYP4A11, XDH, PLA2G4A, TNFAIP3, PTRH2, TRAF6, KISS1, SLC47A1, TSC1, PORCN, NEUROD1, GDF1, TOM1L2, KCP, DRD5, ADAMTS1, SMG1, STAT6, DNAH5, HPX,
AHR, LGR4, ARHGAP1, DIO2, UMOD, INPP5E, CD59, SLC22A12, GADD45B, PDE8B, BLOC1S4, CLTRN, MFGE8, PLA2G15, CCR2, KLF1, TAC1, PNP, JAK1, SLC25A23, GNRHR, APRT, INVS, CD63, FREM2,
GLI3, DRD3, GALNS, MKS1, MAFA, GPR132, PRKACA, TFAP2B, MARVELD2, INHBA, XYLT2, GATA3, FGFR2, F2RL1, PDC, DLG5, VPS33A, NAGLU, CALCB, CHRNA3, LIN7C, FAM20A, ZBTB14, TWSG1, MTSS1,
TTC21B, SOCS2, CDKN2C, CHRM3, NOG, SIGLEC15, AGXT, NOX4, SYK, SLC6A18, MYO1E, HPRT1, SLC22A5, SGSH, SLC22A1, CYBB, MYD88, TSC2, MYCN, SLC6A19, PLVAP, SLC1A1, AGER, PDGFRA, VAV2,
ADCY6, GPX7, TAL1, PSAP, PLXND1, LCAT, NOTCH3, FAIM2, NOTCH2, GATA5, WNK4, SLC12A3, RAB8A, GNAS, SLC5A10, CAV1, CCN3, CACNA2D1, BTD, PRDX6, KCNMB1, NDST1, GDF15, CDK4, PDSS2,
BMP5, SLC7A9, UOX, OSR1, UPP1, CLCNKB, ETV4, SOSTDC1, TTC7A, TIMP3, SPTA1, SERPINC1, GRM1, LAMA5, STAT3, C1GALT1, VHL, GALNT3, MDK, SDCCAG8, DACT1, RET, AQP7, TRPM7, PDCD1,
SIM1, GAS6, PTPN22, KMT2A, PDS5A, RENBP, PIKFYVE, CDKN1B, KCNN4, NFIA, CYP26A1, GLIS3, GDNF, SLC25A19, ACVR2B, WDPCP, OVOL1, PLEKHG5, KIRREL1, FGF10, PTTG1, HR, WAS, OIT3, THBS1,
ARID5B, CLDN4, BLOC1S6, TNNT3, UPK2, CASR, ROBO2, BCS1L, AQP1, IKZF3, PLXNB1, CLDN7, TREX1, NEUROG3, DTNBP1, NEK8, HELLS, RASSF5, TKT, HPS4, MMUT, DCHS1, CEBPB, FTO, TTC8,
NHERF1, ABCC4, ZFP36, CD1D, P4HTM, COL4A4, BMPR2, BLOC1S5, CD36, ENPP1, CYP24A1, ALMS1, ACADS, ARSB, TCF21, TRPV4, PREP, C1QA, PTPRO, AGTRAP, SULF2, OAT, KCNK1, RHCG, PLG,
ENTPD1, FGF23, SCGB1A1, GOLM1, SLC14A2, DBT, NPHS1, DKC1, KCNK5, ATP12A, TBX18, LHCGR, ASL, COL4A1, ADIPOQ, LMX1B, LIPA, SLC4A11, CYP11B2, TBC1D32, CR1L, TRPS1, EDA, CHRNB4, SLC26A7,
PBX1, THBD, BICC1, HSPA1B, ARHGAP35, WNT5A, PEX5, CPLANE1, TBX6, IL4, CALD1, ATP2A2, PKN1, KCNMA1, HRAS, MANBA, NR3C2, GSTZ1, HS2ST1, RO60, SLC5A2, RELB, AKR1B1, CTSA, SLIT2,
MAF, UPK3A, CLCN5, PAH, SERPINE1, SLC5A1, PDCD4, WNT11, NEU1, PARP1, GNRH1, AXIN1, TGFB1, COL4A3, ANKRD26, DMTF1, PPP3CA, VAV3, CD55, GUCA2B, PKD2, PECAM1, AQP11, DAPK1, SGPL1,
SPRY1, TXNIP, MAFB, HP, IMPA2, SCTR, SGK1, FSTL1, FOXC1, ID2, CX3CR1, INS, G6PC1, WDR83, PTCH1, LRRK2, CTBS, HNRNPD, HAL, HSPA5, FAT1, PTGER1, DYNC2H1, RDH10, BBS4,
CXCR3, HMOX1, MEP1A, NF1, SLC2A9, PLCG2, PDPK1, CEP290, GCNT2, CTNNBIP1, ARHGDIA, INSR, SLC19A1, RGS2, GNE, ETV5, ECI1, GRHPR, WNT9B, LAMC2, MAN2C1, PIK3C2A, RRM2B, ACADL, ALDH5A1,
POLB, ABCC2, PCSK5, FOXC2, KLF15, MAOB, PGAP3, PCCA, CD151, KCNQ1OT1, ESR1, STK39, GPRC6A, CYP11B1, ABCA7, FOXP3, ACP2, ATMIN, STK36, GLIS2, POU3F3, MAS1, BCR, IGHM, P2RX4,
GADD45A, PRKDC, MAN2A1, GCM2, FAH, FGFRL1, DEFB1, CYS1, HPS1, NOS2, INSL5, TRIM21, CISD2, SLIT3, NOS1, COL2A1, DNAH11, SIX2, SPP1, FASLG, SHH, NEIL1, SOD2, MMP14, HSD11B2,
ASH1L, NFE2L2, IL1R1, TSHZ3, TUSC2, DHCR7, SLC15A2, NCKAP1L, HOXA13, TLR8, TK1, CD44, CD72, AQP3, FXYD4, DNAJC3, CD300LB, TYR, RASGRP1, ADM, NCOA1, CRB3, IGF2BP1, POMC, JMJD6,
XPNPEP1, GPC3, MTA2, SLC26A6, LEP, LYST, CPB2, SCARA5, FERMT1, PTGIS, TIPARP, AMER1, NHLH2, PTGER3, AQP4, RDH16, E2F2, DCN, PRKCD, IFNG, FREM1, SLC9A3, ARSG, DRD2, CLEC6A,
CHD2, VDR, ITGA1, SLC34A2, WNK1, VAMP8, CLCN7, ERAP1, RSPO2, BDKRB2, FAT4, SCARF1, SLC4A1, DNM2, WT1, NMNAT2, SLC34A3, SLC26A4, GLA, ATP6V1B1, ZDHHC13, BCAM, HEXB, LRP4, HADHA,
CXCL14, REN, ALDH1A2, AGA, GHR, GCG, IL12RB2, SOX9, HNF1A, SLC16A10, WNT4, TIE1, FBLN1, SLCO2A1, GCDH, ACE, TRPV1, KLF3, HSD17B2, CFI, LAMC1, CCR1, LRP2, FOXD2, SUCNR1,
ANK1, ITGA8, APOE, MET, IDE, SLC4A8, BCL2, GLB1, GALC, WHRN, BBS2, CORIN, SLC2A10, TP63, LEFTY1, IGFBP2, TANK, MPV17, MEIS1, PI4K2A, HADH, ATP7A, ADD2, TOP3B, LIMK2,
DCTN5, NXPH4, MCOLN1, STAG1, PER2, DNASE1, ESRRG, FADS2, CXCR4, G0S2, SLC4A4, AKR1A1, TSC22D1, KIT, GSTK1, PTGS2, BMP4, UACA, SCNN1G, HMBS, ZFP36L2, CRIM1, WWTR1, HPS5, EFNB2,
NT5E, ANP32B, MFSD8, APLNR, CDH6, APC, MYH9, SALL1, AP3D1, UROS, CCDC39, LRPAP1, MTUS1, RPGRIP1L, POR, STAT4, BAG6, THRA, MEP1B, RC3H1, EPHB2, CFH, ETHE1, BRAF, TMEM67,
HLA-DQB1, GFRA1, BHLHE40, PKD1, FRAS1, SLC22A6, FGF7, ADORA1, DYM, CC2D2A, MXI1, NCOA3, BCL2L11, CCNI, MGAT5, SIX1, TNS2, SLC13A1, GATM, SLC4A9, FN3K, HJV, BHMT, CLN3, SMARCAL1,
MIR192, TRAF3IP2, EMX2, SCARB2, BSND, PEX2, IFT172, KIF26B, CDKN1A, FOXI1, AGPAT2, KRT7, ARL3, FABP2, TNS1, MAP3K14, SCD, HOXD13, PDGFB, CHST14, KCNJ1, CD2AP, PDGFRB, MGAT2, KISS1R,
CLDN2

Link: http://www.informatics.jax.org/searches/Phat.cgi?id=MP:0005367
